Organism: Homo sapiens
Source: Alliance of Genome Resources disease annotations
Evidence codes: IAGP association of genotype and phenotype; IEA electronic annotation

Associated genes (1):
- HSD17B10 (hydroxysteroid 17-beta dehydrogenase 10): implicated via orthology, IEA based on scu (Dme) | implicated, IAGP

Disease: syndromic X-linked intellectual disability type 10
A syndromic X-linked intellectual disability characterized by mild intellectual deficit associated with choreoathetosis and abnormal behaviour that has material basis in mutation in the HSD17B10 gene on chromosome Xp11.22.
Identifier: DOID:0060810
Synonyms: 17beta-hydroxysteroid dehydrogenase type 10 deficiency; 17-Beta-Hydroxysteroid Dehydrogenase X Deficiency; 2-Methyl-3-Hydroxybutyric Aciduria; 2-Methyl-3-Hydroxybutyryl-CoA Dehydrogenase Deficiency; 3-Hydroxy-2-Methylbutyryl-CoA Dehydrogenase Deficiency; 3-Hydroxyacyl-CoA Dehydrogenase II Deficiency
Parent terms: is a syndromic X-linked intellectual disability; is a lipid metabolism disorder; is a Dyskinesias
